# mitochondrial RNA catabolic process

Organism: Dictyostelium discoideum
Source: Gene Ontology annotations
Aspect: biological process
Evidence codes: IBA biological aspect of ancestor

The chemical reactions and pathways resulting in the breakdown of RNA transcribed from the mitochondrial genome and occurring in the mitochondrion.

Genes annotated directly (2):
- DDB_G0282101 (hypothetical protein): involved in, IBA
- DDB_G0288137 (mitochondrial glycoprotein family member): involved in, IBA

Identifier: GO:0000957
Parent terms: is a mitochondrial RNA metabolic process; is a RNA catabolic process
